# ZNF623 (zinc finger protein 623)

Organism: Homo sapiens
Source: ChEA3 tissue library, lymphatic
Content: genes co-expressed with the factor in samples of this tissue

Co-expressed genes (300):
KDM3B, KLHL24, ZNF510, DCAF16, ICE1, ZKSCAN1, ARL10, RNF169, USP24, TLK2, TULP4, ELK4, ZDHHC23, TCF20, ZBTB37, UBXN7, DDX6, ARFGEF1, SMCR8, NIN, INO80, XPO4, ZNF264, MGA, ZNF616,
ZNF587, CTD-2245F17.3, RALGAPB, ZNF417, NSD1, USP34, ZNF329, EIF4B, INTS2, TNKS2, ICE2, IKZF3, MDN1, BAZ1B, ZNF525, RBM12B, RBM27, SP1, AGO1, ZNF621, SMG1, ZNF398, RANBP2, ZDHHC2, ANKRD17,
ASXL2, ZNF12, SNX25, UBR5, ZNF780B, SUDS3, HECTD1, ATP11B, MTR, ZFP62, ADAM17, MED13, CHD2, SETD2, ZXDA, MED28, CDK12, MYCBP2, ZNF709, TNKS, LRCH3, GTF2A1, PSME4, FRYL, EPB41,
ZC3H11A, CHD6, MED1, HEATR1, BOD1L1, PURB, VPS13D, ZNF737, RALGPS1, ATP6V0A2, CELF1, SECISBP2L, CHD8, DCAF17, ZNF805, DMXL1, POU2F1, DDX17, SMAD4, AHCTF1, ZNF260, NIPBL, ZNF8, ZNF507, RP11-632K20.7,
OTULIN, ZNF141, AKAP13, PHLPP2, MAP3K1, VCPIP1, ZNF124, CNOT1, SP3, NEU3, MARF1, KDM5A, KMT5B, MTX3, STRBP, HERC1, BIRC6, ZNF441, BICD1, TTC3, ZNF766, HLCS, RBM15B, RP11-274B21.1, CYB5R5,
ZNF708, BRD10, TNRC6A, ASH1L, SCAF8, GOLGA3, TRIP12, PIK3C3, CDK13, SLC38A1, BPTF, DOP1A, WAPL, DYRK1A, ANAPC1, GTF2I, GPATCH2L, ANKHD1, ZNF587B, USP9X, LRIG2, ZNF28, PRKCE, TSC1, ZNF253,
ANKRD61, TUT4, ZBTB40, ZSCAN12, ZNF678, ZCCHC2, MEX3C, NUFIP2, ZBTB25, VHL, ZNF549, ZNF772, ZNF175, RBM33, SMARCC1, NSD3, CASK, ITCH, ZSCAN29, PPP1R16B, PRRC2C, NUP153, AKAP11, TPM3P9, ZNF506,
ZBTB18, KANSL1, EXOSC6, TTC21B, ZNF609, DDI2, KMT2A, SPEN, ZNF426, EP300, TMEM131, ATXN3, ACOT11, BICRAL, TRIM44, TMEM192, SMCHD1, ZNF382, GGA2, ZNF397, RALGAPA1, EPM2AIP1, ZNF626, SPG11, CHML,
WDR82, ATMIN, ELP2, VPS13C, ZNF740, RBM15, ZNF814, ALG10B, ZNF780A, SART3, TCEANC2, TRAPPC10, PHC3, ZNF43, TMOD2, ZNF585A, ATXN7L1, ZNF160, ZNF594, KLHL11, UBN2, MYO5A, CARF, NIPA1, SPRING1,
TAB3, CEP97, MLH3, SESN3, PTCD2, CREBBP, HELB, USF3, MLLT10, DICER1, ZNF585B, BBX, DYNC1H1, ZNF776, FNTA, ITSN2, KLHL36, TPR, ZMYM4, SON, STX6, ALMS1, ATP8A1, ZNF546, CCNT2,
CBFA2T2, CHD7, VIRMA, ZNF24, KIAA1143, TMEM65, PURA, ZBTB24, TNRC6B, PCM1, PBRM1, LPAR5, ZNF440, SLC4A7, ERBIN, LEMD3, TOR1AIP2, USP25, PDS5A, TAF4B, HP1BP3, ZFX, ZC3H12D, ZNF875, ZNF268,
STARD7, ZBTB34, NMNAT1, KIDINS220, PRKX, ZNF418, CNOT6, ZNF493, PCDHGB3, MSL2, ZNF559-ZNF177, RP11-1070B7.3, MED14, ZNF551, DDX18, PHF3, ZNF813, SLC2A3P1, CCNT1, SERINC5, MYSM1, OTUD3, REST, ZNF836, USP6NL
